oligodendrocyte apoptotic process
Xenopus tropicalis, Gene Ontology annotations

Any apoptotic process in an oligodendrocyte. Oligodendrocytes belong to a class of large neuroglial (macroglial) cells in the central nervous system, where they form the insulating myelin sheath of axons.

Identifier: GO:0097252
Parent terms: is a glial cell apoptotic process
Aspect: biological process
Evidence codes: IBA biological aspect of ancestor

Genes annotated directly (1):
- tnfrsf21 (tumor necrosis factor receptor superfamily member 21): involved in, IBA
